Organism: Homo sapiens
Source: Enrichr library Rummagene signatures
Set type: gene sets mined from supplementary tables of open-access papers
Resource: https://rummagene.com/

Labelled up (27):
- ARHGDIB (Rho GDP dissociation inhibitor beta)
- C1QB (complement C1q B chain)
- C1QC (complement C1q C chain)
- CD14 (CD14 molecule)
- CD2 (CD2 molecule)
- CD3D (CD3 delta subunit of T-cell receptor complex)
- CD68 (CD68 molecule)
- CD74 (CD74 molecule)
- CD8A (CD8 subunit alpha)
- CDH1 (cadherin 1)
- CXCL16 (C-X-C motif chemokine ligand 16)
- HBA1 (hemoglobin subunit alpha 1)
- HBA2 (hemoglobin subunit alpha 2)
- HBB (hemoglobin subunit beta)
- HBD (hemoglobin subunit delta)
- HLA-DMB (major histocompatibility complex, class II, DM beta)
- HLA-DRA (major histocompatibility complex, class II, DR alpha)
- HLA-DRB1 (major histocompatibility complex, class II, DR beta 1)
- HLA-DRB3 (major histocompatibility complex, class II, DR beta 3)
- HLA-DRB4 (major histocompatibility complex, class II, DR beta 4)
- HLA-DRB5 (major histocompatibility complex, class II, DR beta 5)
- IL18BP (interleukin 18 binding protein)
- ITGB2 (integrin subunit beta 2)
- SLC15A3 (solute carrier family 15 member 3)
- TYROBP (transmembrane immune signaling adaptor TYROBP)
- VCAM1 (vascular cell adhesion molecule 1)
- VWF (von Willebrand factor)

Set: PMC5632686-mv-v23-680.nxml--Up In MCTS Vs Adherent Cultures
Study: PMC5632686
